Curated Gene Ontology annotations of one organism
Evidence codes: IDA direct assay; ISS sequence or structural similarity

obsolete symbiont-mediated suppression of host TRAF-mediated signal transduction (biological process, GO:0039527)
- GP (Envelopment polyprotein): involved in, IDA PMID:16973572; involved in, IDA PMID:18614628; involved in, IDA PMID:24390324

host cell Golgi membrane (cellular component, GO:0044178)
- GP: located in, ISS

host cell endoplasmic reticulum membrane (cellular component, GO:0044167)
- GP: located in, ISS

host cell mitochondrion (cellular component, GO:0033650)
- GP: located in, ISS

host cell surface (cellular component, GO:0044228)
- GP: located in, ISS

virion membrane (cellular component, GO:0055036)
- GP: located in, ISS

Organism: New York virus
